Organism: Homo sapiens
Source: Enrichr library ARCHS4 TFs Coexp
Set type: genes whose expression correlates most with the named gene across public RNA-seq samples
Resource: http://amp.pharm.mssm.edu/archs4

Genes (299):
ABCA5, ABCC8, AC016712.1, AC083899.1, AC110926.4, AC156455.2, ACOXL, AEBP2, AFG2A, AKAIN1, ALG14, AMER3, ANKRD40, ANP32E, AP006285.1, AP006285.2, APOOL, ASB18, ATP1A4, BAG4, BCL10, BLOC1S3, BMS1P16, BROX, C1orf167,
C1orf174, C1orf56, C2orf68, C2orf92, C6orf62, CACUL1, CAPZA1, CARMIL1, CBX6, CEACAM22P, CEP41, CFAP97D1, CH17-472G23.2, CHGB, CHP1, CIROZ, CMB9-22P13.1, CNEP1R1, CNOT7, CNOT9, COX18, CPE, CPNE8, CSNK1A1, CTD-2290C23.1,
CTD-2521M24.4, CTD-2547L16.3, CYSTM1, DAAM1, DHFR2, DNAJC16, DNAJC24, DNAJC3, DOCK8-AS1, DTWD1, DYNLT3, EAF1, EIF1AD, EIF4E, EIF5A2, ERO1A, ERO1B, ETFRF1, ETNK1, EXOSC6, EYA3, F2RL3, FAM153CP, FAM171B, FAM174B,
FAM76A, FBXO48, FFAR1, FFAR4, FNIP1, FOXL2NB, FOXP1, FRG1HP, G6PC2, GCG, GCNT4, GIPR, GLRA1, GOLIM4, GPLD1, GPR22, GSTO2, GTF2IP7, HCAR1, HMGCLL1, HNRNPH1, HYPK, IAH1, IER3IP1, ING3,
INO80D, INS, INS-IGF2, IZUMO2, KCNG4, KIF6, LCLAT1, LIN7C, LLNLF-187D8.1, LRTM1, LSM12, LYSMD1, MARCHF6, MARCKSL1P2, MARVELD2, MCOLN3, ME2, MIA2, MIDEAS, MIER1, MIX23, MKRN9P, MOB1B, MOGAT3, MORF4L1,
MORN3, MPC2, MRLN, MRPL42, MRPS17, MTHFD2P1, MYO3B, NAA20, NDUFA5, NKX2-2, NPFFR1, NT5DC3, NUDT19, NUGGC, OCLN, OR7D2, OTUD6A, PAFAH1B2, PALS2, PAN3, PAX6, PCBD2, PCDHA9, PCDHB1, PCDHB11,
PCMTD1, PCSK2, PDCD4, PDCD6IPP2, PDE11A, PDZD7, PEMT, PER2, PFKFB2, PGBD4, PGGT1B, PHACTR2, PHC3, PHKG1, PIGP, PKD1L2, POGLUT1, PPP1CB, PRELID3B, PRXL2C, PTEN, PTGR2, PTPRN, QPCT, RAB21,
RAB22A, RAB33B, RAD52, RBBP5, RGPD5, RGS9, RIN2, RO60, RP1-102G20.2, RP11-111M22.2, RP11-113D6.10, RP11-154D6.2, RP11-15G8.1, RP11-229P13.2, RP11-24B13.2, RP11-307A17.2, RP11-346I3.2, RP11-354K4.1, RP11-460G11.2, RP11-484L7.1, RP11-515E23.1, RP11-568K15.1, RP11-617J18.1, RP11-628J14.1, RP4-635E18.9,
RP5-1000K24.2, RRP15, RSKR, RSRC1, RWDD2B, SAR1A, SAR1B, SCG3, SCG5, SCGN, SCOC, SEC22B, SENP5, SHISAL2B, SHOX, SLC25A34, SLC25A45, SLC30A2, SLC30A7, SLC30A8, SLC41A2, SLX4IP, SMIM11B, SPATA17, SPATA4,
SPCS1, SRP9, SRPRB, SRSF6, SSR1, SSR4, STPG1, STRN3, SUGT1, SUZ12P1, SYNJ2BP, SYT14, TBC1D24, TBL1XR1, TCTN2, THAP6, THUMPD1, TIAL1, TLCD2, TLK1, TM4SF4, TMBIM4, TMED4, TMEM106B, TMEM116,
TMEM126B, TMEM209, TMEM213, TMEM263, TMEM61, TOR1AIP2, TRA2A, TRAPPC2, TRIM59, TSC22D2, TSLIG1, TSPYL1, TTR, TVP23B, TVP23C, UBA6, UBE2B, UBE2D4, UBE2W, UBE4A, UCN3, VENTXP4, VWA7, WIPF3, WSB2,
WTAP, YWHAQP5, ZBTB8A, ZBTB8B, ZDHHC2, ZNF208, ZNF280B, ZNF284, ZNF397, ZNF426, ZNF442, ZNF527, ZNF562, ZNF568, ZNF570, ZNF662, ZNF665, ZNF70, ZNF713, ZNF716, ZNF891, ZNF969P, ZNF99, ZNG1E

Gene list: THAP5 human tf ARCHS4 coexpression
